17-beta-hydroxysteroid dehydrogenase (NADP+) activity
Canis lupus familiaris, Gene Ontology annotations

Catalysis of the reaction: a 17-beta-hydroxysteroid + NADP+ = a 17-oxosteroid + NADPH + H+.

Identifier: GO:0072582
Parent terms: is a steroid dehydrogenase activity, acting on the CH-OH group of donors, NAD or NADP as acceptor
Child terms with annotated genes: testosterone dehydrogenase (NADP+) activity (3)
Aspect: molecular function
Evidence codes: IEA electronic annotation

Genes annotated directly (2):
- DHRS11 (dehydrogenase/reductase 11): enables, IEA
- HSD17B1 (hydroxysteroid 17-beta dehydrogenase 1): enables, IEA

Further genes annotated to more specific terms (2):
HSD17B6, SRD5A2
